# sulfite reductase complex (NADPH)

Organism: Aspergillus nidulans FGSC A4
Source: Gene Ontology annotations
Aspect: cellular component
Evidence codes: IBA biological aspect of ancestor; IEA electronic annotation

A multisubunit iron flavoprotein, which in yeast is composed of 2 alpha and 2 beta subunits. Catalyzes the reduction of sulfite to sulfide.

Genes annotated directly (2):
- ANIA_01752 (sulfite reductase subunit alpha): part of, IEA
- ANIA_07600 (sulfite reductase (NADPH) subunit beta): part of, IBA; IEA

Identifier: GO:0009337
Synonyms: sulphite reductase complex (NADPH)
Parent terms: is a intracellular protein-containing complex; is a catalytic complex
